# GOBP_SIGNAL_TRANSDUCTION_BY_P53_CLASS_MEDIATOR

Organism: Homo sapiens
Source: MSigDB 2026.2.Hs, GO biological process

signal transduction by p53 class mediator

Members (168):
AARS1, ACER2, AEN, AKT1, ANKRD1, ARMC10, ATAD5, ATM, ATR, ATRX, AURKA, AURKB, BAG6, BATF, BCL2, BCL2L12, BCL3, BOK, BOP1, CASP2, CASP6, CD44, CD74, CDIP1, CDK5RAP3,
CDKN1A, CDKN1B, CDKN2A, CHD5, CHEK1, CHEK2, COPS3, CRADD, CSNK2A1, DDIT4, DDX5, DVL2, DYRK1A, DYRK2, DYRK3, E2F7, EEF1E1, EIF5A, EP300, FAM193A, FHIT, FOXM1, GML, GTSE1, HAPSTR1,
HEXIM1, HIC1, HINT1, HIPK1, HIPK2, IFI16, ING2, ING4, JMY, KAT5, KAT6A, KDM1A, KMT5A, LINC01134, MAGEA2, MAGEA2B, MAP2K6, MAPKAPK5, MARCHF7, MDM2, MDM4, MIF, MIR186, MIR21, MLF1,
MLXIPL, MORN3, MSX1, MTOR, MUC1, MYBBP1A, MYC, MYO6, NBN, NDRG1, NOP2, NOP53, NUAK1, PAK1IP1, PAXIP1, PDCD5, PDK2, PHLDA3, PIDD1, PIP4P1, PLA2R1, PLK2, PLK3, PMAIP1, PML,
POU4F1, POU4F2, PPEF1, PPP1R13B, PPP1R15A, PPP2R5C, PRAP1, PRKN, PRMT5, PSMD10, PTTG1IP, PYCARD, PYHIN1, RAD54B, RBM38, RFFL, RNF34, RPF2, RPL11, RPL23, RPL26, RPL37, RPL5, RPS15, RPS20,
RPS27L, RPS6KA6, RPS7, RRP8, RRS1, SESN2, SETD9, SGK1, SIRT1, SMARCA4, SMYD2, SNAI1, SNAI2, SNW1, SOX4, SP100, SPRED1, SPRED2, STK11, TAF1, TAF3, TAF9, TAF9B, TFAP4, TMEM109,
TP53, TP53BP1, TP53BP2, TP53RK, TP63, TP73, TRIAP1, TWIST1, UBB, URB2, USP10, USP2, USP28, USP7, YJU2, ZNF385A, ZNF385B, ZNHIT1

Exact source: GO:0072331
